neuromuscular process controlling posture
Danio rerio, Gene Ontology annotations

Any process in which an organism voluntarily modulates its posture, the alignment of its anatomical parts.

Identifier: GO:0050884
Synonyms: regulation of posture
Parent terms: is a neuromuscular process
Child terms with annotated genes: proprioception (1)
Aspect: biological process
Evidence codes: IGI genetic interaction

Genes annotated directly (2):
- ankfn1b (ankyrin repeat and fibronectin type III domain containing 1b): acts upstream of or within, IGI with ZFIN:ZDB-GENO-240417-1 PMID:35100349; IGI with ZFIN:ZDB-GENO-240417-2 PMID:35100349; IGI with ZFIN:ZDB-GENO-240417-3 PMID:35100349
- ankfn1a (ankyrin repeat and fibronectin type III domain containing 1a): acts upstream of or within, IGI with ZFIN:ZDB-GENO-240417-1 PMID:35100349; IGI with ZFIN:ZDB-GENO-240417-2 PMID:35100349; IGI with ZFIN:ZDB-GENO-240417-3 PMID:35100349

Further genes annotated to more specific terms (1):
- otog (otogelin)
